Gene set: Cerebrum
Species: Mus musculus
Database: Enrichr library Allen Brain Atlas
Set type: genes expressed above or below the brain average in a brain structure
Resource: http://www.brain-map.org/

Up-regulated or higher (301):
Abi2 Abl2 Ablim3 Acap2 Actn1 Acvr1c Adora2a Adra1a Adrb1 Afap1l1 Alk Alx3 Ankra2 Apln Apold1 Aqp2 Arf3 Arg2 Arhgef7 Arl15 Arpp19 Arpp21 Atoh8 Avil B3gnt2
Bcl11b Bcr Bmp1 Bmp3 C11ORF96 C17ORF59 C17ORF96 C8ORF46 Cacnb1 Cadm2 Camk1g Cav2 Ccdc86 Cckbr Ccng2 Ccnt1 Cdc42ep3 Cdh12 Cdh9 Cdhr1 Cebpd Cebpe Celf5 Cggbp1 Chmp1b
Chrd Chrm1 Chrm4 Chrnd CLEC18B Coch Cox18 Cpa6 Creb3l4 Cry2 Cyld Cyrib Dcbld2 Dctn6 Dcx Dgkb Dkkl1 Dlgap3 Dlx6 Dock4 Dolpp1 Dpp4 Dpy19l1 Dr1 Drd1
Drd2 Dtx4 Dusp14 Dusp3 Dusp6 Dyrk2 E2f2 Echdc2 Egln1 Egr1 Egr2 Egr3 Emx1 Enc1 Eomes Epha4 Epor Eps8l1 Exoc8 Extl1 Fam124a Fam131a Fam171a1 Fam184a Fat3
Fgfr1op2 Fhl2 Figla Filip1 Filip1l Fosb Frzb Gadd45b Gcnt1 Gcnt2 Gdpd4 Gipc1 Gjd4 Gng4 Golga4 Gpa33 Gpr161 Gpr6 Gpr83 Gpr88 Gprin3 Grin2a Grip2 Gsg1l Hoxb8
Hoxc12 Hs3st2 Ier5 Il17ra Ing2 Inhba Iqgap2 Irx6 Itgav Itpa Ivns1abp Kank3 Kcna4 Kcnb1 Kcnb2 Kcnh3 Kcnh7 Kcnip2 Kcnj2 Kcnj4 Kcnk2 Kcnq5 Kdm5b KIAA1107 KIAA1211L
KIAA1462 Kif15 Klf10 Klf9 Klhdc1 Klhl2 Klk5 Klk9 Lct Lgr6 Lingo3 Lipt1 Lpl Ltk Map3k10 Mapk7 Mas1 Mboat2 Mef2a Mef2c Hgf Mmadhc Mmp17 Mn1 Mnx1
Mras Mtmr12 Myl4 Myo9b Nat14 Nectin3 Neurod6 Ngef Nlk Nmb Arc Nol4 Nr4a1 Opn1sw Oprd1 Osbpl8 Otop2 Otulinl Oxsm P4ha1 Padi3 Pak5 Pcdhb4 Pcdhgc5 Pclo
Pde10a Pde7b Pde8b Pdk1 Pdzrn3 Per1 Per2 Phactr1 Pitpnm2 Pknox2 Plcb1 Plekha2 Ccn3 Plxna2 Plxnd1 Pmepa1 Ppfibp1 Ppp1ca Prex1 Prickle1 Prpf39 R3hdm1 Rarb Rasa2 Rasd2
Rasgrp2 Rbm7 Rcvrn Rgs20 Rgs9 Ric8b Rock2 Rps6ka5 Rragd Rtn4rl2 Sall1 Samd7 Satb2 Scube1 Sec14l1 Septin1 Septin8 Serpina9 Sidt1 Sipa1l1 Slc10a7 Slc12a1 Slc16a8 Slc39a1 Slc60a1
Slc9a2 Slc9a9 Smtnl1 Smyd5 Snai1 Sowaha Sp3 Sp8 Spc24 Speg Spink8 Spry2 Srpx St14 Stard3 Stard8 Stk26 Strn Syt16 Taf1a Tbc1d30 Tbc1d8 Tbr1 TCTE3 Thrb
Tiam2 Tlnrd1 Tmem121b Tmem198 Tmem247 Tnfrsf11a Tnfrsf8 Tnik Tnnc1 Trim11 Ttc9b Tyrp1 Ubtd2 Usp46 Utp25 Vip Vipr1 Vopp1 Wnt10a Xkr7 Zbtb16 Zdhhc8 Zfp281 Zfp697 ZNF43
Zswim6

Down-regulated or lower (300):
Gpx3, Acyp2, Tulp4, Tsc22d3, Bend6, Prr18, Ndrg1, Sfn, Kat2b, Rps24, KIAA0930, Aldh1l1, Crebl2, Sema4g, Maged2, Map2k6, Zfp521, Kif5b, Pacs2, Nxph4, Hcrtr1, Oprm1, Apc2, Mog, Efemp2,
Cachd1, Mrap2, Mag, Pigt, Atp1b2, Eif5a2, Map4k2, Hspb8, Dlx5, Rasgrp3, Arl10, Lrsam1, Kcng4, Slc38a1, Podxl2, Vamp1, Cd81, Cmtm5, Slc4a2, Rhog, Plcd4, Nrbp1, Atp11a, Slc4a9, Blmh,
Hjurp, Adipor2, Glul, Ptgds, Entpd3, Ubfd1, Lrig1, Tspan2, Nefh, Tspan6, Sgpp2, Slc39a14, Atic, Ndrg2, Rab3il1, Ubr4, Asl, Cr1l, Hes3, Dpysl5, Traf5, Akap12, Gbx2, Daam2, Plekhh1,
Cd83, Ddt, Agtr2, Prdx1, Tmem106c, Ndn, Unc5b, Samhd1, Rpn2, Bcap31, Lpin1, Cldn11, Itih3, Cacna2d2, Pcsk1n, Ttc39a, Ndufs8, Slc18a2, Klf7, Mobp, Rec8, Gkap1, Ssr1, Kndc1, Prrx2,
Cct8, Gpr137, Aspa, Tpra1, Hcn2, Dennd1b, Pdk3, Antkmt, Vat1l, Col11a1, Clgn, Anxa5, Eif2ak1, Mab21l1, Lrrc49, Btd, Rit2, Ank1, Mbp, Cd99l2, Hmx1, Sema6d, Col15a1, Amy2b, Abcc2,
Atp13a4, Ankrd24, Slc36a4, Esyt1, Pofut2, Hmga1, Gjc3, Slc6a11, Zfp423, Nod1, Abca2, Ublcp1, Kank4, Abat, Galnt1, Wnt2b, Prkra, Plp1, Nit2, Tsc22d4, Snx22, Insig1, Sncg, Rdx, Ece2,
Ctif, Calcr, Adam11, Panx2, Slc2a5, Arhgap36, Mastl, Slc6a9, Slc29a1, Plod1, Echs1, S100b, Tfpi, Ebf3, Paip2b, Igdcc4, Cast, Lhx1, Eif3f, Nherf2, Sc5d, Arl2, Usp8, Edil3, Fzd8,
Dtd1, Resp18, P2rx5, Adamts2, Ltbp3, Pmp22, Arpc2, Calcb, Ciao1, Oprl1, Rnf13, Ache, Ndufs1, Selenop, Ddc, Kif5a, Dscam, Plcd1, Prr5l, Tppp3, Fgfr3, Arrdc1, Myc, Bex3, Calb2,
Flt3, Slc8a3, Ca2, Ubl4a, Wscd1, Pla2g7, Nrf1, Zdhhc20, Kctd9, Pgm1, Msl1, Coq7, Fnta, Aldh1a2, Clcn5, Cryab, Cdr2, Otp, Ret, Mtss1, Bcam, Endod1, Fa2h, Gjb6, Aldoc,
Arhgef40, Fnbp1, Tjp3, Pnpla6, Aqp4, Fgfr1, Gltp, Syt2, Ldlr, Glra1, F2r, Atp5pf, Stard9, Entrep1, Sparc, Gpld1, Irx2, Esrrg, Yars1, Gatm, Bcan, Cstb, Polr2m, Msto1, Tcf7l2,
Cds2, Grb10, FAM127A, Septin4, Osbpl9, Vegfb, Clcn6, Slbp, Apeh, SERPINB1, P2rx6, Crlf2, Sdr39u1, Pnpo, Ttyh2, Pip5kl1, Optn, Nova1, M6pr, Gabrq, Tnrc6a, Tmem63a, Srprb, Pakap, Pcdha7,
Carmil3, Minar1, Qdpr, Lamp1, Orc3, Anln, Vwf, Prkca, Nsmaf, S100a16, Atp1a2, Mmel1, Lhx5, Gpr37, Ankrd34b, Hopx, Odf4, Acly, Jkamp, Ankrd55, Ywhaq, Slc17a6, Glra4, Ndufa6, Zfhx3
